GO term: L-arginine biosynthetic process
Species: Drosophila melanogaster
Database: Gene Ontology annotations
Description: The chemical reactions and pathways resulting in the formation of arginine, 2-amino-5-(carbamimidamido)pentanoic acid.
Identifier: GO:0006526
Synonyms: arginine anabolism; arginine biosynthesis; arginine formation; arginine synthesis
Parent terms: is a arginine metabolic process; is a glutamate family amino acid biosynthetic process
Aspect: biological process
Evidence codes: IBA biological aspect of ancestor; IEA electronic annotation; ISS sequence or structural similarity

Genes annotated directly (2):
- Argl (Argininosuccinate lyase): involved in, IEA; ISS; IBA
- Ass (Argininosuccinate synthase): involved in, IEA; ISS; IBA
